# regulation of postsynaptic membrane potential (GO:0060078)

Organism: Rattus norvegicus
Source: miEAA, GO Annotations indirect mature

microRNAs (3):
rno-miR-30e-5p, rno-miR-132-3p, rno-miR-139-5p
